Disease: MUSCULAR DYSTROPHY-DYSTROGLYCANOPATHY (LIMB-GIRDLE), TYPE C, 12
Species: Homo sapiens
Database: DisGeNET, all sources
UMLS: C4015184
Class: Disease or Syndrome

Score 0.3 or more (1):
POMK

Score 0.1 to 0.3 (6):
FKTN, LARGE1, POMT1, B4GAT1, POMGNT1, FKRP
